hyperphosphatemia
Homo sapiens, Alliance of Genome Resources disease annotations

A phosphorus metabolism disease characterized by hyperphosphatemia and abnormal deposits of phosphate and calcium in joints and soft tissues, results from abnormal phosphorus metabolism and has material basis in mutations in the FGF23, GALNT3 or KL gene.

Identifier: DOID:0050459
Synonyms: hyperphosphatemias
Parent terms: is a phosphorus metabolism disease
Child terms with annotated genes: hyperphosphatemic familial tumoral calcinosis (4)
Evidence codes: IDA direct assay; IEA electronic annotation

Associated genes (1):
- PTH (parathyroid hormone): implicated via orthology, IEA based on Pth (Rno) | implicated, IDA PMID:23211335

Further genes annotated to more specific terms (4):
KL, GOLGB1, GALNT3, FGF23
